Gene set: NURF complex
Species: Homo sapiens
Database: Harmonizome dataset GO Cellular Component Annotations 2023
Description: An ISWI complex that contains an ATPase subunit of the ISWI family (SNF2L in mammals), a NURF301 homolog (BPTF in humans), and additional subunits, though the composition of these additional subunits varies slightly with species. NURF is involved in regulation of transcription from TRNA polymerase II promoters. (Gene Ontology, GO_0016589)
Link: http://amigo.geneontology.org/amigo/term/GO:0016589
Set type: cellular component
Association: gene-cellular component associations from curated gene annotations
Measurement: association by literature curation

Genes (7):
- BACC1 (BPTF associated chromatin complex component 1)
- BPTF (bromodomain PHD finger transcription factor)
- HMGXB4 (HMG-box containing 4)
- RBBP4 (RB binding protein 4, chromatin remodeling factor)
- RBBP7 (RB binding protein 7, chromatin remodeling factor)
- SMARCA1 (SNF2 related chromatin remodeling ATPase 1)
- SMARCA5 (SNF2 related chromatin remodeling ATPase 5)
